GO term: negative regulation of excitatory postsynaptic potential
Species: Bos taurus
Database: Gene Ontology annotations
Description: Any process that prevents the establishment or decreases the extent of the excitatory postsynaptic potential (EPSP) which is a temporary increase in postsynaptic potential due to the flow of positively charged ions into the postsynaptic cell. The flow of ions that causes an EPSP is an excitatory postsynaptic current (EPSC) and makes it easier for the neuron to fire an action potential.
Identifier: GO:0090394
Synonyms: negative regulation of excitatory post-synaptic membrane potential; reduction of excitatory postsynaptic membrane potential
Parent terms: is a negative regulation of biological process; is a modulation of excitatory postsynaptic potential
Regulates: negatively regulates excitatory postsynaptic potential
Aspect: biological process
Evidence codes: IEA electronic annotation

Genes annotated directly (3):
- CBLN1 (cerebellin 1 precursor): involved in, IEA
- LRRK2 (leucine rich repeat kinase 2): involved in, IEA
- TMEM25 (transmembrane protein 25): involved in, IEA
